PMC9052432-szac008 Suppl Supplementary Table s4.docx-18-MXD3 1 MXD3
Homo sapiens, Enrichr library Rummagene transcription factors

Study: PMC9052432
Set type: gene sets mined from supplementary tables of open-access papers
Resource: https://rummagene.com/

Genes (73):
ASCL1, AURKB, BUB1, BUB1B, CALM3, CCDC34, CDC25B, CDCA2, CDCA8, CDKN2D, CENPW, CEP55, CEP70, CKAP2L, CKAP5, DBF4, DEPDC1, DTYMK, ECT2, GAS2L3, H2AX, H2AZ1, H4C1, H4C11, H4C12,
H4C13, H4C14, H4C15, H4C16, H4C2, H4C3, H4C4, H4C5, H4C6, H4C8, H4C9, HJURP, HMGB3, HMGN2, HSP90B1, HSP90B2P, JPT1, KIF11, KIF14, KIF15, KIF20A, KIF2C, KIF4A, KIF4B, KIFC1,
LMNB1, LSM5, MIS18BP1, MZT1, NCAPD2, NCAPG, NDC80, NMU, NUCKS1, PLK1, PRC1, PSRC1, RAD21, RTKN2, SGO1, SPC25, TACC3, TAGLN2, TROAP, TTK, TUBA1B, TUBB4B, UBE2T
